Organism: Rattus norvegicus
Source: Gene Ontology annotations
Aspect: biological process
Evidence codes: IEA electronic annotation; IMP mutant phenotype; ISO sequence orthology; ISS sequence or structural similarity

Genes annotated directly (5):
- Slc5a8 (solute carrier family 5 member 8): involved in, IEA
- Slc5a12 (solute carrier family 5 member 12): involved in, IEA
- Slc16a3 (solute carrier family 16 member 3): involved in, IEA; ISO
- Slc16a1 (solute carrier family 16 member 1): involved in, IMP PMID:19473976
- Slc16a7 (solute carrier family 16 member 7): involved in, ISS; IEA; ISO

Further genes annotated to more specific terms (4):
- Acacb (acetyl-CoA carboxylase beta)
- Emb (embigin)
- Myc (MYC proto-oncogene, bHLH transcription factor)
- Slc25a12 (solute carrier family 25 member 12)

GO term: lactate transmembrane transport
The process in which lactate is transported across a membrane. Lactate is 2-hydroxypropanoate, CH3-CHOH-COOH; L(+)-lactate is formed by anaerobic glycolysis in animal tissues, and DL-lactate is found in sour milk, molasses and certain fruit juices.
Identifier: GO:0035873
Synonyms: lactate membrane transport
Parent terms: is a lactate transport; is a carboxylic acid transmembrane transport
Child terms with annotated genes: plasma membrane lactate transport (7)
